# dendrite membrane (GO:0032590)

Organism: Danio rerio
Source: FishEnrichr library GO Cellular Component 2018
Set type: genes annotated to a Gene Ontology cellular component

Genes (16):
- gabra1 (gamma-aminobutyric acid type A receptor subunit alpha1)
- gabra2a (gamma-aminobutyric acid type A receptor subunit alpha2a)
- gabra3 (gamma-aminobutyric acid type A receptor subunit alpha3)
- gabra4 (gamma-aminobutyric acid type A receptor subunit alpha4)
- gabra5 (gamma-aminobutyric acid type A receptor subunit alpha5)
- gabra6a (gamma-aminobutyric acid type A receptor subunit alpha6a)
- gabra6b (gamma-aminobutyric acid type A receptor subunit alpha6b)
- gabrg1 (gamma-aminobutyric acid type A receptor subunit gamma1)
- gabrg2 (gamma-aminobutyric acid type A receptor subunit gamma2)
- kcnc1a (potassium voltage-gated channel subfamily C member 1a)
- kcnc1b (potassium voltage-gated channel subfamily C member 1b)
- kcnc2 (potassium voltage-gated channel subfamily C member 2)
- kcnc3a (potassium voltage-gated channel subfamily C member 3a)
- kcnc4 (potpotassium voltage-gated channel subfamily C member 4)
- lamp5 (lysosome associated membrane protein 5)
- si:ch73-334d15
